acute lymphoblastic leukemia
Rattus norvegicus, Alliance of Genome Resources disease annotations

A acute leukemia that is characterized by over production of lymphoblasts.

Identifier: DOID:9952
Synonyms: acute lymphoblastic leukaemia; acute lymphoblastic leukemia, adult; acute lymphoblastic leukemia, L1; acute lymphoblastic leukemia, L2; acute lymphoblastic leukemia, Philadelphia-positive; acute lymphocytic leukaemia
Parent terms: is a acute leukemia
Child terms with annotated genes: childhood acute lymphocytic leukemia (5); B-cell acute lymphoblastic leukemia (62); T-cell acute lymphoblastic leukemia (43); adult acute lymphocytic leukemia (2)
Evidence codes: IEA electronic annotation

Associated genes (129):
- Abcb1a (ATP binding cassette subfamily B member 1A): implicated via orthology, IEA based on ABCB1 (Hsa)
- Abcb1b (ATP-binding cassette, sub-family B member 1B): implicated via orthology, IEA based on ABCB1 (Hsa)
- Abcc2 (ATP binding cassette subfamily C member 2): implicated via orthology, IEA based on ABCC2 (Hsa)
- Abcg2 (ATP binding cassette subfamily G member 2): marker via orthology, IEA based on ABCG2 (Hsa)
- Abcg3 (ATP-binding cassette, subfamily G (WHITE), member 3): marker via orthology, IEA based on ABCG2 (Hsa)
- Abcg3l2 (ATP-binding cassette, subfamily G (WHITE), member 3-like 2): marker via orthology, IEA based on ABCG2 (Hsa)
- Abcg3l4 (ATP-binding cassette, subfamily G (WHITE), member 3-like 4): marker via orthology, IEA based on ABCG2 (Hsa)
- Abo (ABO, alpha 1-3-N-acetylgalactosaminyltransferase and alpha 1-3-galactosyltransferase): implicated via orthology, IEA based on ABO (Hsa)
- Abo2 (histo-blood group ABO system transferase 2): implicated via orthology, IEA based on ABO (Hsa)
- Abo3 (histo-blood group ABO system transferase 3): implicated via orthology, IEA based on ABO (Hsa)
- Aicda (activation-induced cytidine deaminase): marker via orthology, IEA based on AICDA (Hsa)
- Bax (BCL2 associated X, apoptosis regulator): implicated via orthology, IEA based on BAX (Hsa)
- Bax-ps2 (BCL2-associated X protein, pseudogene 2): implicated via orthology, IEA based on BAX (Hsa)
- Bcl2 (BCL2, apoptosis regulator): marker via orthology, IEA based on BCL2 (Hsa)
- Bcl2l1 (Bcl2-like 1): implicated via orthology, IEA based on BCL2L1 (Hsa)
- Bcr (BCR activator of RhoGEF and GTPase): implicated via orthology, IEA based on BCR (Hsa)
- Cast (calpastatin): marker via orthology, IEA based on CAST (Hsa)
- Ccnd1 (cyclin D1): marker via orthology, IEA based on CCND1 (Hsa)
- Cd46 (CD46 molecule): marker via orthology, IEA based on CD46 (Hsa)
- Cd46l1 (CD46 molecule like 1): marker via orthology, IEA based on CD46 (Hsa)
- Cd79b (CD79b molecule): marker via orthology, IEA based on CD79B (Hsa)
- Cd86 (CD86 molecule): marker via orthology, IEA based on CD86 (Hsa)
- Cdkn2a (cyclin-dependent kinase inhibitor 2A): implicated via orthology, IEA based on CDKN2A (Hsa)
- Cdkn2b (cyclin-dependent kinase inhibitor 2B): implicated via orthology, IEA based on CDKN2A (Hsa)
- Cfb (complement factor B): implicated via orthology, IEA based on CFB (Hsa)
- Crebbp (CREB binding lysine acetyltransferase): implicated via orthology, IEA based on CREBBP (Hsa)
- Csf3 (colony stimulating factor 3): implicated via orthology, IEA based on CSF3 (Hsa)
- Cspg4 (chondroitin sulfate proteoglycan 4): marker via orthology, IEA based on CSPG4 (Hsa)
- Cyba (cytochrome b-245 alpha chain): marker via orthology, IEA based on CYBA (Hsa)
- Cyp1a1 (cytochrome P450, family 1, subfamily a, polypeptide 1): implicated via orthology, IEA based on CYP1A1 (Hsa)
- Cyp2b1 (cytochrome P450, family 2, subfamily b, polypeptide 1): implicated via orthology, IEA based on CYP2B6 (Hsa)
- Cyp2b12 (cytochrome P450, family 2, subfamily b, polypeptide 12): implicated via orthology, IEA based on CYP2B6 (Hsa)
- Cyp2b14 (cytochrome P450, family 2, subfamily b, polypeptide 14): implicated via orthology, IEA based on CYP2B6 (Hsa)
- Cyp2b15 (cytochrome P450, family 2, subfamily b, polypeptide 15): implicated via orthology, IEA based on CYP2B6 (Hsa)
- Cyp2b2 (cytochrome P450, family 2, subfamily b, polypeptide 2): implicated via orthology, IEA based on CYP2B6 (Hsa)
- Cyp2b21 (cytochrome P450, family 2, subfamily b, polypeptide 21): implicated via orthology, IEA based on CYP2B6 (Hsa)
- Cyp2b3 (cytochrome P450, family 2, subfamily b, polypeptide 3): implicated via orthology, IEA based on CYP2B6 (Hsa)
- Cyp2d2 (cytochrome P450, family 2, subfamily d, polypeptide 2): implicated via orthology, IEA based on CYP2D6 (Hsa)
- Cyp2d3 (cytochrome P450, family 2, subfamily d, polypeptide 3): implicated via orthology, IEA based on CYP2D6 (Hsa)
- Cyp2d4 (cytochrome P450, family 2, subfamily d, polypeptide 4): implicated via orthology, IEA based on CYP2D6 (Hsa)
- Cyp2d5 (cytochrome P450, family 2, subfamily d, polypeptide 5): implicated via orthology, IEA based on CYP2D6 (Hsa)
- Cyp3a2 (cytochrome P450, family 3, subfamily a, polypeptide 2): implicated via orthology, IEA based on CYP3A5 (Hsa) | marker via orthology, IEA based on CYP3A5 (Hsa)
- Cyp3a23-3a1 (cytochrome P450, family 3, subfamily a, polypeptide 23-polypeptide 1): marker via orthology, IEA based on CYP3A5 (Hsa) | implicated via orthology, IEA based on CYP3A5 (Hsa)
- Cyp3a9 (cytochrome P450, family 3, subfamily a, polypeptide 9): implicated via orthology, IEA based on CYP3A5 (Hsa) | marker via orthology, IEA based on CYP3A5 (Hsa)
- Dbp (D-box binding PAR bZIP transcription factor): implicated via orthology, IEA based on ces-2 (Cel)
- Dhfr (dihydrofolate reductase): marker via orthology, IEA based on DHFR (Hsa) | implicated via orthology, IEA based on DHFR (Hsa)
- Dnmt3a (DNA methyltransferase 3 alpha): implicated via orthology, IEA based on DNMT3A (Hsa)
- Dntt (DNA nucleotidylexotransferase): marker via orthology, IEA based on DNTT (Hsa)
- Dpyd (dihydropyrimidine dehydrogenase): implicated via orthology, IEA based on DPYD (Hsa)
- Eng (endoglin): marker via orthology, IEA based on ENG (Hsa)
- Ephx1 (epoxide hydrolase 1): implicated via orthology, IEA based on EPHX1 (Hsa)
- Ercc1 (ERCC excision repair 1, endonuclease non-catalytic subunit): implicated via orthology, IEA based on ERCC1 (Hsa)
- Ercc2 (ERCC excision repair 2, TFIIH core complex helicase subunit): implicated via orthology, IEA based on ERCC2 (Hsa)
- Ezh2 (enhancer of zeste 2 polycomb repressive complex 2 subunit): implicated via orthology, IEA based on Ezh2 (Mmu)
- F3 (coagulation factor III, tissue factor): marker via orthology, IEA based on F3 (Hsa)
- Fas (Fas cell surface death receptor): marker via orthology, IEA based on FAS (Hsa)
- Fga (fibrinogen alpha chain): marker via orthology, IEA based on FGA (Hsa)
- Flt3 (Fms related receptor tyrosine kinase 3): implicated via orthology, IEA based on FLT3 (Hsa)
- Gfi1b (growth factor independent 1B transcriptional repressor): marker via orthology, IEA based on GFI1B (Hsa)
- Gh1 (growth hormone 1): implicated via orthology, IEA based on GH1 (Hsa)
- Gnb1 (G protein subunit beta 1): implicated via orthology, IEA based on GNB1 (Hsa)
- Gpi (glucose-6-phosphate isomerase): marker via orthology, IEA based on GPI (Hsa)
- Gpx1 (glutathione peroxidase 1): implicated via orthology, IEA based on GPX1 (Hsa)
- Gsr (glutathione-disulfide reductase): marker via orthology, IEA based on GSR (Hsa)
- Gstm1 (glutathione S-transferase mu 1): implicated via orthology, IEA based on GSTM1 (Hsa)
- Gstm2 (glutathione S-transferase mu 2): implicated via orthology, IEA based on GSTM1 (Hsa)
- Gstp1 (glutathione S-transferase pi 1): implicated via orthology, IEA based on GSTP1 (Hsa)
- Gstt1 (glutathione S-transferase theta 1): implicated via orthology, IEA based on GSTT1 (Hsa)
- H1f2 (H1.2 linker histone, cluster member): implicated via orthology, IEA based on H1-2 (Hsa)
- Hdac1 (histone deacetylase 1): marker via orthology, IEA based on HDAC1 (Hsa)
- Hdac1l (histone deacetylase 1-like): marker via orthology, IEA based on HDAC1 (Hsa)
- Hdac2 (histone deacetylase 2): marker via orthology, IEA based on HDAC2 (Hsa)
- Hdac4 (histone deacetylase 4): marker via orthology, IEA based on HDAC4 (Hsa)
- Hfe (homeostatic iron regulator): implicated via orthology, IEA based on HFE (Hsa)
- Hk1 (hexokinase 1): implicated via orthology, IEA based on HK1 (Hsa)
- Hlf (HLF transcription factor, PAR bZIP family member): implicated via orthology, IEA based on ces-2 (Cel)
- Hmga2 (high mobility group AT-hook 2): implicated via orthology, IEA based on HMGA2 (Hsa)
- Ifng (interferon gamma): implicated via orthology, IEA based on IFNG (Hsa)
- Ikzf1 (IKAROS family zinc finger 1): implicated via orthology, IEA based on IKZF1 (Hsa)
- Il10 (interleukin 10): marker via orthology, IEA based on IL10 (Hsa)
- Irf4 (interferon regulatory factor 4): implicated via orthology, IEA based on IRF4 (Hsa)
- Itpa (inosine triphosphatase): implicated via orthology, IEA based on ITPA (Hsa)
- Kdm2b (lysine demethylase 2B): marker via orthology, IEA based on KDM2B (Hsa)
- Kdm3b (lysine demethylase 3B): marker via orthology, IEA based on KDM3B (Hsa)
- Kdm6a (lysine demethylase 6A): implicated via orthology, IEA based on KDM6A (Hsa)
- Kmt2a (lysine methyltransferase 2A): implicated via orthology, IEA based on Kmt2a (Mmu)
- Kras (KRAS proto-oncogene, GTPase): implicated via orthology, IEA based on KRAS (Hsa)
- Lmo2 (LIM domain only 2): implicated via orthology, IEA based on Lmo2 (Mmu)
- LOC103691092 (cytochrome P450 2B9-like): implicated via orthology, IEA based on CYP2B6 (Hsa)
- Mefv (MEFV innate immunity regulator, pyrin): implicated via orthology, IEA based on MEFV (Hsa)
- Meis1 (Meis homeobox 1): implicated via orthology, IEA based on CUP9 (Sce)
- Meis2 (Meis homeobox 2): implicated via orthology, IEA based on CUP9 (Sce)
- Meis3 (Meis homeobox 3): implicated via orthology, IEA based on CUP9 (Sce)
- Mthfr (methylenetetrahydrofolate reductase): implicated via orthology, IEA based on MTHFR (Hsa)
- Mtr (5-methyltetrahydrofolate-homocysteine methyltransferase): implicated via orthology, IEA based on MTR (Hsa)
- Mtrr (5-methyltetrahydrofolate-homocysteine methyltransferase reductase): implicated via orthology, IEA based on MTRR (Hsa)
- Myc (MYC proto-oncogene, bHLH transcription factor): marker via orthology, IEA based on MYC (Hsa)
- Nat1 (N-acetyltransferase 1): implicated via orthology, IEA based on NAT2 (Hsa)
- Nat2 (N-acetyltransferase 2): implicated via orthology, IEA based on NAT2 (Hsa)
- Nat3 (N-acetyltransferase 3): implicated via orthology, IEA based on NAT2 (Hsa)
- Nbn (nibrin): implicated via orthology, IEA based on NBN (Hsa)
- Nos3 (nitric oxide synthase 3): implicated via orthology, IEA based on NOS3 (Hsa)
- Notch3 (notch receptor 3): implicated via orthology, IEA based on Notch3 (Mmu)
- Nqo1 (NAD(P)H quinone dehydrogenase 1): implicated via orthology, IEA based on NQO1 (Hsa)
- Nras (NRAS proto-oncogene, GTPase): implicated via orthology, IEA based on NRAS (Hsa)
- Nup214 (nucleoporin 214): implicated via orthology, IEA based on NUP214 (Hsa)
- Pax5 (paired box 5): implicated via orthology, IEA based on PAX5 (Hsa)
- Pon1 (paraoxonase 1): implicated via orthology, IEA based on PON1 (Hsa)
- Pramef12 (PRAME family member 12): marker via orthology, IEA based on PRAME (Hsa)
- Pramex1 (PRAME like, X-linked 1): marker via orthology, IEA based on PRAME (Hsa)
- Pten (phosphatase and tensin homolog): implicated via orthology, IEA based on Pten (Mmu)
- RT1-B (RT1 class II, locus B): implicated via orthology, IEA based on HLA-DQB1 (Hsa)
- RT1-Ba (RT1 class II, locus Ba): implicated via orthology, IEA based on HLA-DQA1 (Hsa)
- RT1-Bb (RT1 class II, locus Bb): implicated via orthology, IEA based on HLA-DQB1 (Hsa)
- Snrpe (small nuclear ribonucleoprotein polypeptide E): marker via orthology, IEA based on SNRPE (Hsa)
- Snrpel1 (small nuclear ribonucleoprotein polypeptide E like 1): marker via orthology, IEA based on SNRPE (Hsa)
- Snrpepl2 (small nuclear ribonucleoprotein polypeptide E like 2): marker via orthology, IEA based on SNRPE (Hsa)
- Tal1 (TAL bHLH transcription factor 1, erythroid differentiation factor): implicated via orthology, IEA based on TAL1 (Hsa)
- Tal2 (TAL bHLH transcription factor 2): implicated via orthology, IEA based on TAL2 (Hsa)
- Tcn2 (transcobalamin 2): marker via orthology, IEA based on TCN2 (Hsa)
- Tef (TEF transcription factor, PAR bZIP family member): implicated via orthology, IEA based on ces-2 (Cel)
- Tert (telomerase reverse transcriptase): marker via orthology, IEA based on TERT (Hsa)
- Tgif1 (TGFB-induced factor homeobox 1): implicated via orthology, IEA based on CUP9 (Sce)
- Tgif2 (TGFB-induced factor homeobox 2): implicated via orthology, IEA based on CUP9 (Sce)
- Tm9sf2 (transmembrane 9 superfamily member 2): marker via orthology, IEA based on TM9SF2 (Hsa)
- Tpmt (thiopurine S-methyltransferase): implicated via orthology, IEA based on TPMT (Hsa)
- Ttc12 (tetratricopeptide repeat domain 12): implicated via orthology, IEA based on TTC12 (Hsa)
- Tyms (thymidylate synthetase): implicated via orthology, IEA based on TYMS (Hsa)
- Xrcc1 (X-ray repair cross complementing 1): implicated via orthology, IEA based on XRCC1 (Hsa)

Further genes annotated to more specific terms (67):
- Abl1 (ABL proto-oncogene 1, non-receptor tyrosine kinase)
- Akr1c1 (aldo-keto reductase family 1, member C1)
- Akr1c12l1 (aldo-keto reductase family 1, member C12-like 1)
- Akr1c13 (aldo-keto reductase family 1, member C13)
- Akr1c14 (aldo-keto reductase family 1, member C14)
- Akr1c19 (aldo-keto reductase family 1, member C19)
- Akr1c3 (aldo-keto reductase family 1, member C3)
- Akr1c3l1 (aldo-keto reductase family 1 member C3-like 1)
- Apoe (apolipoprotein E)
- Bcl11a (BCL11 transcription factor A)
- Brd2 (bromodomain containing 2)
- Btk (Bruton tyrosine kinase)
- Card11 (caspase recruitment domain family, member 11)
- Cbl (Cbl proto-oncogene)
- Ccdc50 (coiled-coil domain containing 50)
- Cd163 (CD163 molecule)
- Cd274 (CD274 molecule)
- Cd40 (CD40 molecule)
- Cd40lg (CD40 ligand)
- Cd68 (Cd68 molecule)
- Cd80 (Cd80 molecule)
- Cntn2 (contactin 2)
- Ctcf (CCCTC-binding factor)
- Ctla4 (cytotoxic T-lymphocyte-associated protein 4)
- Cxcr4 (C-X-C motif chemokine receptor 4)
- Dkc1 (dyskerin pseudouridine synthase 1)
- Dnmt3b (DNA methyltransferase 3 beta)
- F13a1 (coagulation factor XIII A1 chain)
- Fcgr3a (Fc gamma receptor 3A)
- Foxp3 (forkhead box P3)
- Gnas (GNAS complex locus)
- Hmga1 (high mobility group AT-hook 1)
- Icam1 (intercellular adhesion molecule 1)
- Il1a (interleukin 1 alpha)
- Il1b (interleukin 1 beta)
- Il1rn (interleukin 1 receptor antagonist)
- Il5 (interleukin 5)
- Il6 (interleukin 6)
- Jak1 (Janus kinase 1)
- Jak3 (Janus kinase 3)
- Lyl1 (LYL1, basic helix-loop-helix family member)
- Ms4a1 (membrane spanning 4-domains A1)
- Myb (MYB proto-oncogene, transcription factor)
- Notch1 (notch receptor 1)
- Nup98 (nucleoporin 98 and 96 precursor)
- Pdgfra (platelet derived growth factor receptor alpha)
- Pecam1 (platelet and endothelial cell adhesion molecule 1)
- Phf6 (PHD finger protein 6)
- Rpl10 (ribosomal protein L10)
- Rpl10-ps14 (ribosomal protein L10, pseudogene 14)
- Rpl10l (ribosomal protein L10 like)
- Rpl11 (ribosomal protein L11)
- Rpl5 (ribosomal protein L5)
- Stat5a (signal transducer and activator of transcription 5A)
- Tcl1a (Tcl1 family Akt coactivator A)
- Tes (testin LIM domain protein)
- Tesl (testis derived transcript-like)
- Tesl1 (testin LIM domain protein like 1)
- Tesl2 (testin LIM domain protein like 2)
- Tfpi (tissue factor pathway inhibitor)
- Thbd (thrombomodulin)
- Tlx1 (T-cell leukemia, homeobox 1)
- Tnf (tumor necrosis factor)
- Tnfrsf10b (TNF receptor superfamily member 10b)
- Tnfsf13 (TNF superfamily member 13)
- Tp53 (tumor protein p53)
- Zeb2 (zinc finger E-box binding homeobox 2)
